Organism: Homo sapiens
Source: Harmonizome dataset Pathway Commons Protein-Protein Interactions
Set type: interacting protein
Association: protein-protein associations from low-throughput or high-throughput protein-protein interaction data
Measurement: association by data aggregation

Genes (9):
B2M, FTH1, HSPA5, RPS27A, SYVN1, TF, TFR2, TFRC, UBC

Gene set: HFE
hemochromatosis. The protein encoded by this gene is a membrane protein that is similar to MHC class I-type proteins and associates with beta2-microglobulin (beta2M). It is thought that this protein functions to regulate iron absorption by regulating the interaction of the transferrin receptor with transferrin. The iron storage disorder, hereditary haemochromatosis, is a recessive genetic disorder that results from defects in this gene. At least nine alternatively spliced variants have been described for this gene. Additional variants have been found but their full-length nature has not been determined. [provided by RefSeq, Jul 2008] (NCBI Entrez Gene Database, 3077)
Link: http://www.ncbi.nlm.nih.gov/gene/3077
